Relations of Homo sapiens SNORA18 in curated interaction databases, through Pathway Commons

SNORA18 interacts with VIRMA (BioGRID) [PMID 29507755].